sno(s)RNA-containing ribonucleoprotein complex
Gallus gallus, Gene Ontology annotations

A ribonucleoprotein complex that contains an RNA molecule of the snoRNA family and associated proteins. Many are involved in a step of processing of rRNA molecules: cleavage, 2'-O-methylation, or pseudouridylation, but other RNA types can be targets as well. The majority fall into one of two classes, box C/D type or box H/ACA type, which are conserved across eukaryotes and archaea. Other members include the telomerase RNA and the ribonuclease MRP RNA.

Identifier: GO:0005732
Parent terms: is a ribonucleoprotein complex
Child terms with annotated genes: ribonuclease MRP complex (8); box H/ACA RNP complex (3); box C/D RNP complex (3)
Aspect: cellular component
Evidence codes: IBA biological aspect of ancestor; IEA electronic annotation

Genes annotated directly (5):
- LSM6 (LSM6 homolog, U6 small nuclear RNA and mRNA degradation associated): part of, IBA
- MPHOSPH10 (M-phase phosphoprotein 10): part of, IEA
- NAF1 (nuclear assembly factor 1 ribonucleoprotein): part of, IEA; IBA
- NOP56 (NOP56 ribonucleoprotein): part of, IEA
- NOP58 (NOP58 ribonucleoprotein): part of, IEA

Further genes annotated to more specific terms (12):
DKC1, NEPRO, RNase_MRP, RPP25, RPP38, RPP25L, POP1, RRP9, POP4, A0A8V0Y1R2, NHP2, RMP24
